Organism: Canis lupus familiaris
Source: Gene Ontology annotations
Aspect: molecular function
Evidence codes: IBA biological aspect of ancestor; IEA electronic annotation

Genes annotated directly (1):
- PHPT1: enables, IEA; IBA

GO term: protein histidine phosphatase activity
Catalysis of the reaction: protein histidine phosphate + H2O = protein histidine + phosphate.
Identifier: GO:0101006
Parent terms: is a phosphoprotein phosphatase activity; is a hydrolase activity, acting on phosphorus-nitrogen bonds
